Gene set: fut8
Species: Homo sapiens
Database: Harmonizome dataset GeneRIF Biological Term Annotations
Description: fucosyltransferase 8 (alpha (1,6) fucosyltransferase). This gene encodes an enzyme belonging to the family of fucosyltransferases. The product of this gene catalyzes the transfer of fucose from GDP-fucose to N-linked type complex glycopeptides. This enzyme is distinct from other fucosyltransferases which catalyze alpha1-2, alpha1-3, and alpha1-4 fucose addition. The expression of this gene may contribute to the malignancy of cancer cells and to their invasive and metastatic capabilities. Alternative splicing results in multiple transcript variants. [provided by RefSeq, May 2011] (NCBI Entrez Gene Database, 2530)
Set type: biological term
Association: gene-biological term associations from literature-supported statements describing functions of genes
Measurement: association by literature curation

Genes (6):
- EGFR (epidermal growth factor receptor)
- FUT6 (fucosyltransferase 6)
- FUT8 (fucosyltransferase 8)
- KDR (kinase insert domain receptor)
- MIR122 (microRNA 122)
- MIR34A (microRNA 34a)
